# abnormal piliary canal morphology

Organism: Mus musculus
Source: Mouse Genome Informatics, Mammalian Phenotype annotations of single-gene genotypes

any structural anomaly of the tubular connection that is found between the epidermal surface and the most distal part of the hair follicle inner root sheath and contains the hair shaft

Genes whose perturbation gives this phenotype (4):
- St14 (suppression of tumorigenicity 14 (colon carcinoma)): St14<tm1Bug>/St14<tm1Bug> PMID:12032844
- Acer1 (alkaline ceramidase 1): Acer1<tm1(KOMP)Vlcg>/Acer1<tm1(KOMP)Vlcg> PMID:29056331
- Scd1 (stearoyl-Coenzyme A desaturase 1): Scd1<ab>/Scd1<ab>
- Hr (Hr, lysine demethylase and nuclear receptor corepressor): Hr<rh>/Hr<rh>

Further genes annotated to more specific terms (6):
Ahr, Cers4, Ctsl, Fa2h, Lbr, Mpzl3

Identifier: MP:0030570
Synonyms: abnormal hair canal morphology; abnormal pilary canal morphology
Parent terms: is a abnormal hair follicle morphology
Child terms with annotated genes: dilated piliary canal (7)
